regulation of lipid storage
Homo sapiens, Gene Ontology annotations

Any process that modulates the rate, frequency or extent of lipid storage. Lipid storage is the accumulation and maintenance in cells or tissues of lipids, compounds soluble in organic solvents but insoluble or sparingly soluble in aqueous solvents. Lipid reserves can be accumulated during early developmental stages for mobilization and utilization at later stages of development.

Identifier: GO:0010883
Parent terms: is a regulation of cellular process
Regulates: regulates lipid storage
Child terms with annotated genes: positive regulation of lipid storage (22); regulation of cholesterol storage (18); negative regulation of lipid storage (20); regulation of triglyceride storage (4)
Aspect: biological process
Evidence codes: IBA biological aspect of ancestor; IEA electronic annotation; IMP mutant phenotype; ISS sequence or structural similarity

Genes annotated directly (6):
- ALKBH7 (alkB homolog 7, RNA demethylase): involved in, ISS; IEA
- FBXW7 (F-box and WD repeat domain containing 7): involved in, ISS
- FTO (FTO alpha-ketoglutarate dependent dioxygenase): involved in, IMP PMID:26287746; IBA; IEA
- NR1H2 (nuclear receptor subfamily 1 group H member 2): involved in, IBA
- NR1H3 (nuclear receptor subfamily 1 group H member 3): involved in, IBA
- SIRT1 (sirtuin 1): involved in, ISS; IEA

Further genes annotated to more specific terms (40):
TTC39B, ABCA1, PLIN2, MIR146A, PLIN5, ZC3H12A, PPARA, LPL, IL6, SREBF2, CES1, PLIN3, VSTM2A, CRP, PTPN2, MIR10B, ITGAV, EHD1, TREM2, CLSTN3, APOB, SCARB1, ACACB, ITGB3, PPARG,
PLA2G10, NFKB1, MIR138-1, MIR144, NFKBIA, LEP, IKBKE, HILPDA, TNF, MSR1, ABCG1, TAOK3, CD36, C3, MIR34A
